Organism: Danio rerio
Source: Gene Ontology annotations
Aspect: biological process
Evidence codes: IBA biological aspect of ancestor

Genes annotated directly (1):
- tfb1m: involved in, IBA

GO term: transcription initiation at mitochondrial promoter
A transcription initiation process that takes place at a promoter on the mitochondrial chromosome.
Identifier: GO:0006391
Synonyms: transcription initiation from mitochondrial promoter
Parent terms: is a mitochondrial RNA metabolic process; is a DNA-templated transcription initiation; part of mitochondrial transcription
